Organism: Mus musculus
Source: Enrichr library MGI Mammalian Phenotype Level 4 2024
Set type: genes associated with a phenotype
Resource: http://www.informatics.jax.org/

Genes (48):
Ahnak, Arhgef6, Bcl2l1, Bhlhe40, Bhlhe41, Btla, Cacnb4, Cadm1, Ccl5, Ccr2, Cd1d1, Cd74, Col10a1, Coro1a, Dbnl, Fas, Fcer1g, Fyb1, Fyn, Gadd45b, Hivep3, Hrh1, Il1b, Il2rg, Lcp2,
Malt1, Map4k3, Mgat5, Nedd4, Nfkb1, Nme1-nme2, Orai1, Pik3cg, Pou2af1, Ppp3ca, Prkcq, Prkd2, Rap1a, Rasgrf2, Sash3, Tespa1, Tnfrsf1b, Tnfrsf9, Tnfsf11, Tnfsf4, Vav1, Vstm5, Zap70

Gene list: Decreased Interleukin-2 Secretion MP:0008688
